Organism: Drosophila melanogaster
Source: FlyBase phenotype annotations (phenotypic class, or the anatomical structure affected)

Genes whose perturbation gives this phenotype (1):
- insc (inscuteable): insc<22> (increased number) PMID:11171389

Phenotype: abdominal ventral bipolar dendrite neuron vbd
Bipolar dendrite neuron with its soma in the ventral sensory cluster of a larval abdominal segment, close to vdaA-D (Orgogozo and Grueber, 2005). It emits two dendritic branches along the anterior posterior axis (Bodmer and Jan, 1987; Orgogozo and Grueber, 2005). It is a proprioceptor neuron (Heckscher et al., 2015). It has strong outputs to the A08e3 local neuron, Jaam2 and A02b (Heckscher et al., 2015; Schneider-Mizell et al., 2016). It is cholinergic (Heckman and Doe, 2022).
Identifier: FBbt:00002589
Synonyms: vbp; ventral bipolar dendrite proprioceptor; vmd3
Parent terms: is a larval abdominal ventral cluster group multidendritic neuron; is a bipolar dendrite neuron; is a proprioceptive sensory neuron; is a larval cholinergic neuron
